Organism: Homo sapiens
Source: Harmonizome dataset InterPro Predicted Protein Domain Annotations
Set type: protein domain
Association: protein-protein domain associations by sequence similarity to domain signatures
Measurement: association by computational motif search

Genes (11):
SLC9A1, SLC9A2, SLC9A3, SLC9A4, SLC9A5, SLC9A6, SLC9A7, SLC9A8, SLC9A9, SLC9C1, SLC9C2

Gene list: Cation/H+ exchanger, CPA1 family
Link: https://www.ebi.ac.uk/interpro/entry/IPR018422
